Organism: Homo sapiens
Source: MSigDB 2026.2.Hs, Human Phenotype Ontology

Members (8):
AP1S1, COG2, AP1B1, VMA12, SLC33A1, ATP7A, CP, ATP6AP1

Gene list: HP_DECREASED_CIRCULATING_COPPER_CONCENTRATION
Decreased circulating copper concentration. The concentration of copper cation in the blood circulation is below the lower limit of normal. []
Exact source: HP:0011967
